Cell type: Epithelial cell, Embryoid body
Species: Homo sapiens
Database: CellMarker 2.0
Cell Ontology: CL:0000066
Papers: Mapping human pluripotent stem cell differentiation pathways using high throughput single-cell RNA-sequencing. Genome biology 2018 (PMID 29622030)
Tissue: Embryoid body
Condition: normal

Marker genes (3):
- DMD (dystrophin): single-cell sequencing (PMID 29622030)
- PDPN (podoplanin): single-cell sequencing (PMID 29622030)
- TFAP2C (transcription factor AP-2 gamma): single-cell sequencing (PMID 29622030)
